Organism: Homo sapiens
Source: Harmonizome dataset PFOCR Pathway Figure Associations 2023
Set type: pathway

Genes (18):
ADAM12, BGLAP, CAV2, CDH2, CXCR4, DOCK1, EGFR, FGFR1, FGFR2, FN1, FZD7, GIPC1, MET, MUC20, NCAM1, NIN, PTN, RUNX2

Gene list: PMC2872667__F3
Skeletal Site-Related Variation in Human Trabecular Bone Transcriptome and Signaling (Pathway Figure Optical Character Recognition, )
Study: PMC2872667
Link: https://pfocr.wikipathways.org/figures/PMC2872667__F3.html
